Organism: Mus musculus
Source: singleCellBase
Tissue: Lung

Markers, PMID 31481690 (1):
Lamp1

Cell type: Lysosomal cell, Lung
Papers: Non-classical tissue monocytes and two functionally distinct populations of interstitial macrophages populate the Mouse lung
